Carcinoma Intraductal Noninfiltrating
Homo sapiens, miEAA, miRWalk Diseases mature

microRNAs (1):
- hsa-miR-21-5p
